GM2 gangliosidosis, AB variant ORPHA:309246
Homo sapiens, Enrichr library Orphanet Augmented 2021

Set type: genes associated with a disease
Resource: http://www.orphadata.org/

Genes (101):
ACP5, ADAMDEC1, ADAP2, ALOX15B, ASAH1, BLNK, C1QA, C1QC, CAPG, CCL13, CCL18, CCL22, CCL8, CCR1, CD1A, CD1B, CD300C, CD40, CD68, CD86, CHI3L1, CHIT1, CLDN23, CLEC5A, COL8A2,
CREG1, CSF1R, CSTA, CSTB, CTSB, CTSD, CTSH, CTSZ, CXCL16, DCSTAMP, DHRS9, FKBP15, FLVCR2, FOLR2, FPR3, FUCA1, GM2A, GNS, GPNMB, GPR84, GRN, HCAR2, HCAR3, HEXB, HMOX1,
ICAM1, IFI30, IFNGR1, IFNGR2, IL1RN, IL36RN, IRF5, KCNK13, KIAA0930, LIPA, LY86, MAN2B1, MARCO, MGAT1, MMP9, MS4A14, MS4A4A, NAGA, NCF2, NPC2, OCSTAMP, PLEKHO2, PSAP, PTAFR, RAB7B,
RNASE6, S100A9, SCPEP1, SIGLEC1, SIRPA, SLAMF8, SLAMF9, SLC15A3, SLC28A3, SLC2A9, SLC31A2, SLC37A2, SLC39A11, ST14, SWAP70, TBC1D2, TFEC, TIFAB, TLR8, TNFSF13, TREM2, TYMP, UNC93B1, VSIG4, WDFY4,
ZMYND15
